Organism: Homo sapiens
Source: Harmonizome dataset Phosphosite Textmining Biological Term Annotations
Set type: biological term
Association: protein-biological term associations by occurrence of biological term in abstracts of publications describing phosphosite on protein
Measurement: association by text-mining

Genes (427):
PKN1, GGA1, SYN1, SYK, DYRK1A, TLR8, CHN2, STING1, NDUFS4, GCSAM, PTPN1, ACO1, CC2D1A, PTPN5, TCF7L2, GABRA1, PDCL, ETS2, CHEK2, PPARA, ARHGDIA, RAPGEF1, SKAP2, NOS3, SRC,
AVPR2, YWHAB, GTF2I, SMN1, MC1R, GABRG2, RBX1, PRKN, CLNS1A, SLC9A1, CSF2RB, DARS1, GRM5, PTEN, ADAM17, NFKBIA, EIF2S1, CDH5, SORBS3, PACSIN1, PXN, PLD1, PRL, FBXW8, MPL,
MAPRE3, ACLY, PTPN12, CFLAR, HDAC4, LAT, CANX, MAP2K2, MAPK6, KDR, FXYD1, SHC1, FBXO43, AGTR1, NFATC4, JAK2, FADD, NRGN, MAD2L1, CPLX1, ITGB1, SGK3, FGFR1, LIPE, RRAD,
SULT2B1, TIGIT, CASP9, CDK1, IL7R, SERPINB5, KCNJ3, ATP1A1, CORO7, RELB, PRKCE, KCNJ5, PDE4B, RPS6KA6, PRKCA, SMAD2, PGR, HSPB6, LEF1, SLC25A4, RHOA, SIRPA, SYTL1, BCKDHA, CTNNB1,
CREM, PTK2B, ATP6V1A, ADCY6, HMGN2, LTA4H, RELA, LRP6, GPI, RAB11FIP3, CRYAB, OGT, GAB1, RPS6KA3, RND3, LCP1, GSK3A, NHERF1, EPB41, MAPK1, CPLX2, SDC4, MAPKAPK5, PPP1R9B, PTPN11,
AP4E1, PER2, RYR2, ARHGDIB, MAPT, CD19, CAVIN1, TK1, RBM4, REM1, PLCG1, PDE10A, PITPNC1, MEP1B, ATP7B, PSEN1, CYP3A4, PAK1, H3C1, CAMK2D, MYLK, CAD, ARFGEF1, HDAC5, OPTN,
HTRA2, NOXA1, ACP1, EMD, PITPNA, RPS6KA1, KRT18, FABP3, PTPN18, USP7, DMBT1, STARD10, AQP4, HK2, RAB11A, SLC4A1, ADRB2, YAP1, MAP3K7, MAP1LC3B, GDI1, LGALS3, IFI16, NFE2L2, TSC2,
NTRK1, ALOX5, SRR, TOM1L1, STAR, PICK1, PLN, MAPK9, SEC14L2, LASP1, OPRM1, JPH2, SMAD3, CACNB2, ZFP36, NCF1, EWSR1, TEC, TBC1D4, VDAC1, SLC12A3, ANAPC1, KCNJ1, PTPN7, IRF3,
GRIA1, PRKCB, PBK, GUCY1B1, NACA, CAMK2B, GRB10, FAS, MARCKS, PLIN1, TFEB, TP53, FOXO4, SCNN1G, EPOR, PRKAR2A, ARPP21, DLG4, CREB1, PLCB1, KEAP1, PTGES3, STAT1, FOXO6, RAF1,
KDELR1, CUL3, KIF2C, CDC25B, PRKCZ, CASR, PRDX1, MAP2K1, CDKN1B, NLRC4, IFIH1, AQP2, TRPV1, GRIN2B, PPP1R2, MYL12B, PTPRC, GEM, CLEC1B, MAPK3, APP, GSK3B, MERTK, ID2, PTPRR,
PRKDC, PAM, CLTC, CCDC6, MUC1, BRAF, KARS1, STAT3, SORL1, GRK2, RPS6KA5, PIP4K2A, ABL1, RAB4A, EGFR, PRDX6, PRKD3, USO1, PTK2, ENG, OLIG1, ADD1, PTMA, DUSP6, GRK5,
PDCD4, USP8, MAP2K6, PMAIP1, EZR, WWOX, ATM, PKD1, IGF2R, PRMT3, HMGN1, CERT1, NGFR, MARS1, PRKAA1, BAX, ACACA, CYBA, STK39, PDPK1, RIGI, GNAQ, GORASP1, THOC5, MAPK14,
RGS19, SLC6A12, LCP2, LCK, AMBRA1, MAPK10, GAD2, BACE1, AKT1S1, H2AX, VASP, MAPK8, CFL1, MAPKAPK2, RPS6KB1, MAP2K4, RIOK2, EIF4EBP1, SAT1, HSF1, DAPP1, PRKCI, KRT8, ELK1, CASP8,
ITPR1, SIK1, INSR, VRK1, PKD2, RASGRP2, OXSR1, FOXO3, GAP43, WNK1, PDGFRB, CACNA1H, KCNMA1, MAP2K5, BAD, BDKRB2, STK11, SIK2, RGS4, SLC12A2, NFATC3, CAPN2, DNM1L, PACS1, DAPK3,
SCNN1B, BCR, TRPV4, PLA2G4A, GSTA4, SORT1, CAMK2A, STMN1, MAP3K11, PRKD1, MITF, APIP, TERT, PPP1R12A, ELAVL1, PML, JUN, PDE4A, MLXIPL, CKM, PDE4D, SNCB, KCNB1, SULT4A1, TTK,
CRMP1, NCF4, SLC12A1, ADD2, PSMA2, PDE5A, DAP, ATP7A, RAB24, AIP, RGS10, GRIN2A, SPHK1, HSP90AB1, IRAK1, PRKCD, PPARG, RAC1, NOS1, KIT, L1CAM, SLN, SCNN1A, CES1, TNP2,
NDRG1, PIP5K1B, CRY2, SNCA, RANBP3, PITPNB, STAT5A, PITPNM1, AKT1, DNM1, CASQ2, IKBKB, ATF2, CHUK, BCL2, FOXO1, RPS6, NCF2, CDK5, BIRC5, DDR2, PRKAA2, FOXA2, GFPT1, REM2,
IRS1, PPP2CA

Set: cytosolic
